Organism: Mus musculus
Source: MSigDB 2026.2.Mm, GO biological process

Members (13):
Mpv17, Wt1, Nid1, Col4a3, Sulf1, Myo1e, Sulf2, Lamb2, Hs3st3b1, Ext1, Hs3st3a1, Col4a4, Nphs1

Set: GOBP_GLOMERULAR_BASEMENT_MEMBRANE_DEVELOPMENT
glomerular basement membrane development
Exact source: GO:0032836
